Disease: Toxoplasma Chorioretinitis
Species: Homo sapiens
Database: Rat Genome Database disease ontology annotations
Description: Inflammation of the choroid in which the sensory retina becomes edematous and opaque. The precipitating condition of this ophtalmologic manifestation is toxoplasmosis.
Identifier: DOID:9003688
Synonyms: toxoplasmic retinochoroiditis; TR
Parent terms: is a chorioretinitis
Evidence codes: IAGP association of genotype and phenotype; IEP expression pattern

Genes annotated directly (3):
- CXCL8 (C-X-C motif chemokine ligand 8): severity, IEP PMID:17488320
- IL10 (interleukin 10): IAGP PMID:18436829
- IL6 (interleukin 6): susceptibility, IAGP PMID:23336844
